PMC5727496-41598 2017 17888 MOESM2 ESM.xls-Sheet1-genes Upregulated In Metastatic MCM1DLN Cells Compared To Benign MCM1G Cells And Down-Regulated With 4-PBA Treatment
Homo sapiens, Enrichr library Rummagene signatures

Study: PMC5727496
Set type: gene sets mined from supplementary tables of open-access papers
Resource: https://rummagene.com/

Labelled down (62):
NFKBIZ, MTHFD2, CCN2, UAP1, CXCL1, CSF2, DNAJC3, CEBPG, PIGW, HYOU1, PPIL1, MANF, MTHFD1L, SLC35B1, SHMT2, SDF2L1, EXOSC5, PDIA4, LYAR, NOP16, SPRR2D, SYVN1, ZNF804A, RPS14, IFRD2,
MIS12, G0S2, PAICS, SPRR2A, SLC3A2, CXCL3, CDC6, GMPPB, EVI2A, FGF1, CTPS1, SETX, DNAJB9, HSPA5, SPRR2G, UBE2J1, GNL3, FGF2, CCN1, TRIB3, FICD, SPRR2E, NDRG1, HERPUD1, CXCL2,
DNAJB11, DKC1, EXOSC6, SPRR2B, TMEM50B, TUBE1, IRAK1, SPRR2F, IGFBP1, DDIT3, NUS1, ASB1
